Organism: Macaca mulatta
Source: Gene Ontology annotations
Aspect: biological process
Evidence codes: IEA electronic annotation

Genes annotated directly: involved in, IEA (7):
- USP2 (ubiquitin specific peptidase 2)
- ID2 (inhibitor of DNA binding 2)
- EGR1 (early growth response 1)
- CIART (circadian associated repressor of transcription)
- MC3R (melanocortin 3 receptor)
- NCOA2 (nuclear receptor coactivator 2)
- KCND2 (potassium voltage-gated channel subfamily D member 2)

GO term: locomotor rhythm
The rhythm of the locomotor activity of an organism during its 24 hour activity cycle.
Identifier: GO:0045475
Parent terms: is a locomotory behavior; is a circadian behavior
